ZNF420 (zinc finger protein 420)
Homo sapiens, ChEA3 tissue library, colon

Content: genes co-expressed with the factor in samples of this tissue

Co-expressed genes (300):
TZMP1, CLVS1, IL9R, RPS15AP6, IL31RA, TMX2-CTNND1, NDUFB4P1, OCIAD2, TOR1A, UBA3, NUDT8, AC096664.1, RNF181, ZBTB49, SMUG1, MED31, NCBP2AS2, COX7A2, CLYBL, C5orf15, SNAP23P1, MTCO1P15, CIB1, KRT18P31, IKBKB,
TMEM126A, RNF121, NALF1, GAPDHP2, UQCR10, GAPDHP63, RP11-567M21.3, SNAPC5, SCGB2A1, NOG, RP11-16L9.1, SLC66A3, TMEM35B, ANXA2P2, MYL12B, LRPAP1, KRT18P34, GAPDHP40, SPATC1L, IFI27L2, MAIP1, COX16, PDCL, DHRS7B, TFF3,
TPM3P1, DPP3, SPTSSA, RWDD3, BCKDHA, DYNLT2B, WDR20, ING2, CWC15, THAP7, NDUFC1, RP5-878I13.1, EFNA4, IMP3, AP000687.1, DHX29, BOLA2B, RPL36AL, LRRC47, NPAT, AGK, C8orf88, ABCC6P1, RP11-111K18.1, C19orf25,
POLE4, SHLD3, TMED9, TSLIG2, ZNF209P, C15orf61, IL2RG, B3GNT2, SIK3, EPDR1, KRT8P43, UBTFL11, CDH26, AGTRAP, ANKRD39, KRT84, VRK3, SMIM22, HINT2, FBXL17, SUMF1, R3HCC1L, IL32, TBL2, NTNG1,
C11orf52, RP11-1021N1.1, XXBAC-BPG181M17.5, MRPL32, CTDSPL2, PPIC, ARV1, HMGN5, HSD17B10, TIMM10B, IER3IP1, XYLB, WDFY1, SPDEF, TXNDC9, CHMP2B, MGST2, IGFALS, MESD, IGKV1-33, BLNK, RP5-862P8.3, TMA16, LNX1, CXorf38,
ZDHHC4, HLA-F, IGKV1-12, IDNK, CCL7, TRBV9, PIP4P2, ESPNP, LTC4S, HSPA14, KRT8P50, MRPS18C, ZNF836, CRBN, EDEM2, ANXA2P1, ABI3, RP3-417G15.1, CNFN, TUBAL3, YWHAZP4, AIG1, RP11-154D6.2, RNASEL, COX8A,
GOLGA2P10, SPSB1, CKLF, NTRK1, GAPDHP58, KIAA0513, CDIP1, TRBV20-1, SDHAP1, FKBP7, CTD-2013N17.1, CTB-134H23.3, CNGA1, BPGM, RP11-128B16.5, CRLS1, CSTF1, ENHO, GPR108, LPAR5, PLA2G10, ACOX3, LEMD3, ZSWIM4, GINM1,
PPP6C, PIP5KL1, GGT6, MED30, PRRT3, DYNLT3, PSMG2, HMGB1P48, HEATR3, RAB7B, KRT8P34, SDR39U1, GDPD2, MRS2, PRKRA, GOT2, DHRS7, RP11-43F13.1, RP11-820K3.2, RNF130, NRSN2, ZMYND12, C1QTNF12, TMEM25, HDHD2,
FAAH, MTCO2P12, ACTR1B, MAP10, DPH6, DEDD, METTL25, RAB6A, MED10, RP11-220D10.1, AREL1, DDX43, PRMT7, KRT18P9, ZNF43, MDP1, SUSD1, SLC25A5P2, DCTPP1, SUCLA2, ACBD3, LGMN, ERG28, POLR2L, MRPS6,
AIF1, NEUROD2, BLCAP, ACTL10, ATP6V1F, KRT8P7, FAM86KP, APOBEC3D, TMED4, TEFM, SHPK, CTSA, ZMAT5, CRIPT, PPP2R1B, SELENOT, SPINK2, TPT1P2, ECRG4, GPR146, CKMT2, MANBAL, KRT14, AC108479.2, CREB3L4,
RPSAP18, PEX11G, ZNF596, LRRC37A5P, C11orf24, AC006509.7, ATG4A, ATP5PO, GSTP1, TAF1B, ENO4, BSG, GTF2H1, SLC44A1, RELCH, HIC1, CD302, CDC123, TMEM234, ATG4C, SENP8, NOAZFP, WDR48, TLDC2, KLHL32,
NPSR1, HGH1, XYLT2, DHRSX, CD58, GLRX3, STK40, RP11-113I24.1, ATP6V1G1, CCDC107, HOXA11, TXNP7, IGHMBP2, RABAC1, LHPP, ELP3, YBX1P1, AC009133.22, C16orf89, ADPGK, PRR34, EEF1A1P24, TMEM238L, GMPR2, KRT8P46
